Auxis rochei: curated Gene Ontology annotations
Source: UniProt-GOA
Evidence codes: ISS sequence or structural similarity

sarcoplasm (cellular component, GO:0016528)
- mb (Myoglobin): located in, ISS

removal of superoxide radicals (biological process, GO:0019430)
- mb: involved in, ISS

nitrite reductase activity (molecular function, GO:0098809)
- mb: enables, ISS

oxygen carrier activity (molecular function, GO:0005344)
- mb: enables, ISS

peroxidase activity (molecular function, GO:0004601)
- mb: enables, ISS
